# proton-transporting ATP synthase activity, rotational mechanism

Organism: Homo sapiens
Source: Gene Ontology annotations
Aspect: molecular function
Evidence codes: IBA biological aspect of ancestor; IDA direct assay; IEA electronic annotation; IMP mutant phenotype; ISS sequence or structural similarity; NAS non-traceable author statement; TAS traceable author statement

Enables the synthesis of ATP from ADP and phosphate by the transfer of protons from one side of a membrane to the other by a rotational mechanism driven by a gradient according to the reaction: ADP + phosphate + 5 H+(out) => ATP + H2O + 4 H+(in).

Genes annotated directly (17):
- ATP5F1A (ATP synthase F1 subunit alpha): contributes to, IDA PMID:12110673; IBA | enables, IMP (occurs in endothelial cell of umbilical vein; has input TMSB4X; regulates blood vessel endothelial cell migration) PMID:21106936; IEA; ISS
- ATP5F1B (ATP synthase F1 subunit beta): contributes to, IDA PMID:12110673; IBA | enables, IMP (occurs in endothelial cell of umbilical vein; has input TMSB4X; regulates blood vessel endothelial cell migration) PMID:21106936; IDA PMID:25168243; IDA PMID:36239646; IMP PMID:36239646; 1 more
- ATP5F1C (ATP synthase F1 subunit gamma): contributes to, IDA PMID:12110673; IBA | enables, IEA
- ATP5F1D (ATP synthase F1 subunit delta): contributes to, IDA PMID:12110673; IBA | enables, IEA
- ATP5F1E (ATP synthase F1 subunit epsilon): contributes to, IDA PMID:12110673; IBA | enables, IEA
- ATP5F1EP2 (ATP synthase F1 subunit epsilon pseudogene 2): contributes to, IBA | enables, IEA
- ATP5ME (ATP synthase membrane subunit e): contributes to, IDA PMID:12110673; IBA
- ATP5MF (ATP synthase membrane subunit f): contributes to, IDA PMID:12110673; IBA
- ATP5MG (ATP synthase membrane subunit g): contributes to, IDA PMID:12110673; IBA
- ATP5MGL (ATP synthase membrane subunit g like): contributes to, IBA
- ATP5PB (ATP synthase peripheral stalk-membrane subunit b): contributes to, IDA PMID:12110673; IBA
- ATP5PD (ATP synthase peripheral stalk subunit d): contributes to, IDA PMID:12110673; IBA
- ATP5PF (ATP synthase peripheral stalk subunit F6): contributes to, IDA PMID:12110673
- ATP5PO (ATP synthase peripheral stalk subunit OSCP): contributes to, IDA PMID:12110673; IBA | enables, IEA
- ATP6V0C (ATPase H+ transporting V0 subunit c): enables, TAS PMID:1709739
- MT-ATP6 (mitochondrially encoded ATP synthase 6): contributes to, IDA PMID:12110673; IBA
- MT-ATP8 (mitochondrially encoded ATP synthase 8): contributes to, IDA PMID:12110673; IBA

Complexes and other annotated entities (1):
- Mitochondrial proton-transporting ATP synthase complex: enables, NAS PMID:26297831

Identifier: GO:0046933
Synonyms: hydrogen ion transporting ATP synthase activity, rotational mechanism
Parent terms: is a proton channel activity; is a ligase activity
